Organism: Homo sapiens
Source: Harmonizome dataset DISEASES Text-mining Gene-Disease Association Evidence Scores
Set type: disease
Association: gene-disease associations from automated text-mining of biomedical literature
Measurement: association by text-mining

Genes (21):
- KRT7 (keratin 7)
- KRT20 (keratin 20)
- SATB2 (SATB homeobox 2)
- CACNA1B (calcium voltage-gated channel subunit alpha1 B)
- STAB2 (stabilin 2)
- HK2 (hexokinase 2)
- INHA (inhibin subunit alpha)
- FHIT (fragile histidine triad diadenosine triphosphatase)
- TAP1 (transporter 1, ATP binding cassette subfamily B member)
- CALB2 (calbindin 2)
- SOX2 (SRY-box transcription factor 2)
- CDX2 (caudal type homeobox 2)
- MLANA (melan-A)
- CDH1 (cadherin 1)
- MGP (matrix Gla protein)
- SLC2A1 (solute carrier family 2 member 1)
- ZNF135 (zinc finger protein 135)
- PROM1 (prominin 1)
- CHGA (chromogranin A)
- ESR1 (estrogen receptor 1)
- SYP (synaptophysin)

Gene list: krukenberg carcinoma
